GO term: negative regulation of intracellular signal transduction
Species: Canis lupus familiaris
Database: Gene Ontology annotations
Description: Any process that stops, prevents or reduces the frequency, rate or extent of intracellular signal transduction.
Identifier: GO:1902532
Synonyms: down regulation of intracellular signal transduction; down regulation of intracellular signaling chain; down-regulation of intracellular signal transduction; down-regulation of intracellular signaling chain; downregulation of intracellular signal transduction; downregulation of intracellular signaling chain
Parent terms: is a negative regulation of signal transduction; is a regulation of intracellular signal transduction
Regulates: negatively regulates intracellular signal transduction
Child terms with annotated genes: negative regulation of TOR signaling (48); negative regulation of intracellular steroid hormone receptor signaling pathway (24); negative regulation of hippo signaling (17); negative regulation of peroxisome proliferator activated receptor signaling pathway (4); negative regulation of cytoplasmic pattern recognition receptor signaling pathway (46); negative regulation of canonical NF-kappaB signal transduction (50); negative regulation of MAPK cascade (81); negative regulation of retinoic acid receptor signaling pathway (3); negative regulation of calcium-mediated signaling (13); negative regulation of small GTPase mediated signal transduction (36); negative regulation of phosphatidylinositol 3-kinase/protein kinase B signal transduction (28); negative regulation of SMAD protein signal transduction (15); negative regulation of stress-activated protein kinase signaling cascade (4); negative regulation of vitamin D receptor signaling pathway (2); negative regulation of nitric oxide-cGMP mediated signal transduction (1); negative regulation of cAMP/PKA signal transduction (21); negative regulation of phospholipase C/protein kinase C signal transduction (2); negative regulation of endoplasmic reticulum unfolded protein response (8); negative regulation of non-canonical NF-kappaB signal transduction (16); negative regulation of signal transduction by p53 class mediator (19); negative regulation of cell cycle checkpoint (3); negative regulation of hypoxia-inducible factor-1alpha signaling pathway (1); negative regulation of SREBP signaling pathway (2); negative regulation of intrinsic apoptotic signaling pathway (49)
Aspect: biological process
Further genes annotated only to more specific terms: 423
Evidence codes: IEA electronic annotation

Genes annotated directly: involved in, IEA (9):
SPRED1, WFS1, SPRED2, HACD3, SPRED3, A0A8I3N4V5, RNF167, FLCN, NCOR1
